phospholipid translocation
Canis lupus familiaris, Gene Ontology annotations

The movement of a phospholipid molecule from one leaflet of a membrane bilayer to the opposite leaflet.

Identifier: GO:0045332
Parent terms: is a phospholipid transport; is a lipid translocation
Child terms with annotated genes: plasma membrane phospholipid scrambling (20); lysophospholipid translocation (1); aminophospholipid translocation (4)
Aspect: biological process
Evidence codes: IBA biological aspect of ancestor; IEA electronic annotation

Genes annotated directly (1):
- ANO4 (anoctamin 4): involved in, IBA

Genes annotated directly: involved in, IEA (12):
- A0A8I3MJC5
- A0A8I3NRR9
- ABCA1 (ATP binding cassette subfamily A member 1)
- ABCA7 (ATP binding cassette subfamily A member 7)
- ABCC1 (ATP binding cassette subfamily C member 1)
- ATP10D (ATPase phospholipid transporting 10D (putative))
- ATP8A1 (ATPase phospholipid transporting 8A1)
- ATP8A2 (ATPase phospholipid transporting 8A2)
- ATP8B2 (ATPase phospholipid transporting 8B2)
- ATP9A (ATPase phospholipid transporting 9A (putative))
- SLC66A2 (solute carrier family 66 member 2)
- TRIAP1 (TP53 regulated inhibitor of apoptosis 1)

Genes annotated directly: involved in, IBA; IEA (15):
- ABCB1 (ATP binding cassette subfamily B member 1)
- ABCB4 (ATP binding cassette subfamily B member 4)
- ATP10A (ATPase phospholipid transporting 10A (putative))
- ATP10B (ATPase phospholipid transporting 10B (putative))
- ATP11A (ATPase phospholipid transporting 11A)
- ATP11B (ATPase phospholipid transporting 11B (putative))
- ATP11C (ATPase phospholipid transporting 11C)
- ATP8B1 (ATPase phospholipid transporting 8B1)
- ATP8B4 (ATPase phospholipid transporting 8B4 (putative))
- ATP9B (ATPase phospholipid transporting 9B (putative))
- CDC50A (cell division cycle 50 P4-ATPase accessory subunit A)
- CDC50B (cell division cycle 50 P4-ATPase accessory subunit B)
- CDC50C (CDC50 family member C)
- LOC486036 (ATPase, aminophospholipid transporter, class I, type 8A, member 2-like)
- LOC611901 (phospholipid-transporting ATPase FetA-like)

Further genes annotated to more specific terms (20):
ANO6, ANO7, ANO9, ATG9B, CLPTM1L, LOC100688853, LOC486082, MFSD2A, PLSCR1, PLSCR3, PLSCR4, PLSCR5, SERINC3, SERINC5, TMEM41B, TRPC5, VMP1, XKR4, XKR7, XKR8
